Organism: Homo sapiens
Source: miEAA, NPInter precursor

microRNAs (3):
- hsa-mir-6766
- hsa-mir-99a
- hsa-mir-99b

microRNA set: NONHSAG000837
